PMC5364060-NIHMS808256-supplement-supp table1.xlsx-ST1a-LS Pathways Down - Genes-Myc Targets V2
Homo sapiens, Enrichr library Rummagene signatures

Study: PMC5364060
Set type: gene sets mined from supplementary tables of open-access papers
Resource: https://rummagene.com/

Labelled down (22):
PUS1 RCL1 PRMT3 NOC4L RABEPK MPHOSPH10 IMP4 DDX18 GNL3 NOLC1 WDR43 NPM1 SLC29A2 PLK1 UTP20 SORD NIP7 PES1 TFB2M HSPD1 GRWD1 SRM
